# GO0060079 regulation of excitatory postsynaptic membrane potential

Organism: Mus musculus
Source: miEAA, miRWalk GO mature

microRNAs (29):
mmu-let-7b-5p, mmu-let-7d-5p, mmu-miR-101a-3p, mmu-miR-101b-3p, mmu-miR-124-3p, mmu-miR-130a-3p, mmu-mir-132, mmu-miR-132-3p, mmu-miR-136-5p, mmu-miR-149-5p, mmu-miR-15a-5p, mmu-miR-17-5p, mmu-miR-19a-3p, mmu-miR-19b-3p, mmu-miR-206-3p, mmu-miR-223-3p, mmu-miR-24-3p, mmu-miR-301b-3p, mmu-miR-30a-5p, mmu-miR-30d-5p, mmu-miR-30e-5p, mmu-miR-324-3p, mmu-miR-34b-5p, mmu-miR-362-5p, mmu-miR-381-3p,
mmu-miR-425-5p, mmu-miR-495-3p, mmu-miR-7b-5p, mmu-miR-9-5p
